Disease: CHILD syndrome
Species: Homo sapiens
Database: GenCC gene-disease validity submissions
Identifier: MONDO:0010621

Genes (1):
- NSDHL (NAD(P) dependent 3-beta-hydroxysteroid dehydrogenase NSDHL): strong (x-linked, Genomics England PanelApp); strong (x-linked, Labcorp Genetics (formerly Invitae)) PMID:300275 PMID:10710235; supportive (x-linked, Orphanet) PMID:10710235 PMID:11907515; definitive (x-linked, G2P) PMID:10710235 PMID:11907515; 1 more
